# RAB37

Organism: Homo sapiens
Source: Harmonizome dataset NURSA Protein-Protein Interactions
Set type: interacting protein
Association: protein-protein associations by co-occurrence of proteins in complexes recovered using IP-MS
Measurement: protein complex by immuno-precipitation followed by mass spectrometry

RAB37, member RAS oncogene family. Rab proteins are low molecular mass GTPases that are critical regulators of vesicle trafficking. For additional background information on Rab proteins, see MIM 179508.[supplied by OMIM, Apr 2006] (NCBI Entrez Gene Database, 326624)

Genes (14):
C4A, METTL3, CLCF1, H2BC13, ERH, EXOSC3, PIK3CA, MYL12B, IRAG2, MTHFS, SYNE3, RBM26, ASAP2, UBQLN1

Link: http://www.ncbi.nlm.nih.gov/gene/326624
